# Meadows syndrome

Organism: Homo sapiens
Source: Enrichr library Rare Diseases GeneRIF ARCHS4 Predictions
Set type: genes associated with a disease
Resource: https://www.ncbi.nlm.nih.gov/gene/about-generif

Genes (200):
AC255361.1, ACAP3, ACVRL1, ADAM11, ADGRL4, AFAP1L1, AGAP3, AJAP1, ANGPT4, ANK1, ANKH, APLN, APP, ARHGAP31, ARHGEF15, ARHGEF17, ARHGEF25, ASPNAT, ATN1, ATP1A3, ATP2A2, ATP2B2, BCL2L2, BCL6B, BRSK1,
CA11, CA3, CALM3, CAMK2A, CAMK2B, CAMKK2, CAMTA2, CBLN3, CD81, CD93, CDC42BPB, CDH5, CEND1, CGA, CGB3, CGB5, CGB8, CHST1, CLEC14A, CLSTN3, CNTNAP1, COL4A1, COL4A2, COL4A3, COL8A2,
CORO6, CPLX1, CPLX2, CRIM1, DAB2IP, DIPK2B, DLG4, DLL4, DNAJB2, DNAJC6, DNM1, DOCK6, ECSCR, EGFL7, EPAS1, EPB41L3, ERVV-2, ESAM, FAIM2, FBXL16, FGD5, FGF10, FLT4, FOXO4, FURIN,
GABARAPL1, GABRD, GAS2L1, GAS7, GJA4, GPR32, GRIN1, HCN2, HHATL, HK1, HSPG2, HYAL2, ICAM5, JCAD, KCNC3, KCNJ9, KCNS1, KCNT1, KDR, KIF1C, KIF5A, KLF9, LAMB1, LAMP1, LCNL1,
LGI3, LYNX1, MAP1A, MAP3K10, MAP4, MAPRE3, MCAM, MFN2, MGARP, MINK1, MMP14, MMRN2, MTSS2, MTURN, MYOC, NCDN, NCS1, NDRG2, NFE2L1, NID1, NOS3, NR1D1, NUCB1, NXPH3, PACSIN1,
PCDH12, PDE4A, PDE4DIP, PDGFB, PEAR1, PECAM1, PHYHIP, PI4KA, PIP5K1C, PKD1, PKLR, PLEKHM2, PLXND1, PPFIA4, PPP3R1, PRKACA, PRKAR1B, PTGDS, PTPRB, PTPRM, RAB3IL1, RAP1GAP, RAPGEF3, RASIP1, RIPOR1,
RNASE1, ROBO4, RP5-1187M17.10, RPS6KA2, SASH1, SCN4B, SEMA6B, SEPTIN5, SHANK3, SHISA4, SIRPA, SLC12A5, SLC17A7, SLC6A17, SNAP25, SNCB, SNPH, SNTA1, SOX18, SPOCK1, SPTBN4, STAB1, STX1B, SYN1, SYNGR1,
SYNPO, TAOK2, TEF, TEK, THRA, TIE1, TLE5, TMEM151B, TOLLIP, TOM1L2, TPCN1, TPPP, TRIP10, TSPAN9, TUBB4A, UBAC1, VSNL1, VWF, WBP2, WDTC1, WI2-1896O14.1, YWHAG, YWHAH, ZBTB47, ZNF358
